sodium channel activity (GO:0005272)
Mus musculus, miEAA, GO Annotations indirect mature

microRNAs (35):
mmu-miR-495-3p mmu-miR-466n-3p mmu-miR-1192 mmu-miR-467f mmu-miR-466e-3p mmu-miR-17-5p mmu-miR-669m-3p mmu-miR-297b-3p mmu-miR-466k mmu-miR-466d-5p mmu-miR-883b-5p mmu-miR-26a-5p mmu-miR-743a-3p mmu-miR-669f-3p mmu-miR-15a-5p mmu-miR-30e-5p mmu-miR-24-3p mmu-miR-1187 mmu-miR-466l-5p mmu-miR-5116 mmu-miR-7b-5p mmu-miR-466f-3p mmu-miR-743b-3p mmu-miR-34b-5p mmu-miR-541-5p
mmu-miR-340-5p mmu-miR-466e-5p mmu-miR-466d-3p mmu-miR-467g mmu-miR-297a-5p mmu-miR-466a-5p mmu-miR-466a-3p mmu-miR-466p-5p mmu-miR-1197-3p mmu-miR-466i-5p
